Disease: cerebellar ataxia, neuropathy, and vestibular areflexia syndrome
Species: Saccharomyces cerevisiae S288C
Database: Alliance of Genome Resources disease annotations
Description: A syndrome characterized by adult onset of features ranging from isolated sensory peripheral neuropathy to slowly progressive cerebellar ataxia, neuropathy, and vestibular areflexia that has material basis in homozygous or compound heterozygous pentanucleotide repeat expansion or truncation mutations in the RFC1 gene on chromosome 4p14. Additional associated features include cough and gastroesophageal reflux.
Identifier: DOID:0070148
Synonyms: CANVAS; CEREBELLAR ATAXIA WITH NEUROPATHY AND BILATERAL VESTIBULAR AREFLEXIA SYNDROME; hereditary sensory and autonomic neuropathy type 1B; hereditary sensory and autonomic neuropathy, type IB; hereditary sensory and autonomic neuropathy, type I, with cough and gastroesophageal reflux; hereditary sensory neuropathy type 1B
Parent terms: is a hereditary sensory and autonomic neuropathy; is a autosomal recessive disease; is a cerebellar ataxia; is a syndrome; is a gastroesophageal reflux disease; is a Bilateral Vestibulopathy; is a Cough
Evidence codes: IEA electronic annotation

Associated genes (1):
- RFC1 (replication factor C subunit 1): implicated via orthology, IEA based on RFC1 (Hsa)
